Disease: hereditary spastic paraplegia 84
Species: Homo sapiens
Database: Alliance of Genome Resources disease annotations
Description: A hereditary spastic paraplegia characterized by onset in the first 2 decades of life of slowly progressive walking difficulties due to lower limb weakness, stiffness, and spasticity that has material basis in homozygous or compound heterozygous mutation in the PI4KA gene on chromosome 22q11.21.
Identifier: DOID:0112347
Synonyms: spastic paraplegia 84 autosomal recessive; SPG84
Parent terms: is a autosomal recessive disease; is a hereditary spastic paraplegia
Evidence codes: IAGP association of genotype and phenotype

Associated genes (1):
- PI4KA (phosphatidylinositol 4-kinase alpha): implicated, IAGP
